Organism: Homo sapiens
Source: miEAA, NPInter mature

microRNAs (96):
- hsa-miR-100-3p
- hsa-miR-106a-3p
- hsa-miR-106b-3p
- hsa-miR-1200
- hsa-miR-1202
- hsa-miR-1229-3p
- hsa-miR-1245a
- hsa-miR-1258
- hsa-miR-1260a
- hsa-miR-1260b
- hsa-miR-1293
- hsa-miR-1305
- hsa-miR-141-3p
- hsa-miR-142-3p
- hsa-miR-15a-3p
- hsa-miR-15b-3p
- hsa-miR-16-1-3p
- hsa-miR-17-3p
- hsa-miR-1912-3p
- hsa-miR-195-3p
- hsa-miR-196a-3p
- hsa-miR-196b-3p
- hsa-miR-200a-3p
- hsa-miR-20a-3p
- hsa-miR-20b-3p
- hsa-miR-21-3p
- hsa-miR-2114-3p
- hsa-miR-214-3p
- hsa-miR-219a-1-3p
- hsa-miR-29a-3p
- hsa-miR-302a-3p
- hsa-miR-302d-3p
- hsa-miR-3065-3p
- hsa-miR-30c-1-3p
- hsa-miR-30c-2-3p
- hsa-miR-3120-3p
- hsa-miR-3121-3p
- hsa-miR-3138
- hsa-miR-3163
- hsa-miR-3189-3p
- hsa-miR-3192-5p
- hsa-miR-323a-3p
- hsa-miR-338-3p
- hsa-miR-339-3p
- hsa-miR-34a-3p
- hsa-miR-34c-3p
- hsa-miR-365a-3p
- hsa-miR-365b-3p
- hsa-miR-371a-3p
- hsa-miR-379-3p
- hsa-miR-382-3p
- hsa-miR-411-3p
- hsa-miR-424-3p
- hsa-miR-4251
- hsa-miR-4268
- hsa-miR-4277
- hsa-miR-4287
- hsa-miR-4292
- hsa-miR-4314
- hsa-miR-4324
- hsa-miR-4458
- hsa-miR-449a
- hsa-miR-449b-3p
- hsa-miR-4500
- hsa-miR-455-3p
- hsa-miR-494-3p
- hsa-miR-497-3p
- hsa-miR-503-5p
- hsa-miR-519d-3p
- hsa-miR-520g-3p
- hsa-miR-520h
- hsa-miR-526b-3p
- hsa-miR-545-3p
- hsa-miR-548a-5p
- hsa-miR-548c-3p
- hsa-miR-548i
- hsa-miR-548t-5p
- hsa-miR-5590-3p
- hsa-miR-561-3p
- hsa-miR-570-3p
- hsa-miR-575
- hsa-miR-589-3p
- hsa-miR-590-3p
- hsa-miR-591
- hsa-miR-593-3p
- hsa-miR-642a-5p
- hsa-miR-653-5p
- hsa-miR-665
- hsa-miR-6838-5p
- hsa-miR-766-3p
- hsa-miR-877-3p
- hsa-miR-888-3p
- hsa-miR-93-3p
- hsa-miR-98-5p
- hsa-miR-99a-3p
- hsa-miR-99b-3p

microRNA set: CDC25A
